# GOBP_ESTABLISHMENT_OF_RNA_LOCALIZATION

Organism: Mus musculus
Source: MSigDB 2026.2.Mm, GO biological process

establishment of RNA localization

Members (122):
- 1700009N14Rik (RIKEN cDNA 1700009N14 gene)
- 1700017N19Rik
- Akap8l (A kinase anchor protein 8-like)
- Alkbh5 (alkB homolog 5, RNA demethylase)
- Alyref (Aly/REF export factor)
- Alyref2 (Aly/REF export factor 2)
- Alyreffm1 (Aly/REF export factor family member 1)
- Alyreffm10 (Aly/REF export factor family member 10)
- Alyreffm3 (Aly/REF export factor family member 3)
- Arc (activity regulated cytoskeletal-associated protein)
- Atm (ataxia telangiectasia mutated)
- Atr (ataxia telangiectasia and Rad3 related)
- Borcs5 (BLOC-1 related complex subunit 5)
- Casc3 (exon junction complex subunit)
- Chtop (chromatin target of PRMT1)
- Ckap5 (cytoskeleton associated protein 5)
- Cpeb1 (cytoplasmic polyadenylation element binding protein 1)
- Cpsf6 (cleavage and polyadenylation specific factor 6)
- Ddx19a (DEAD box helicase 19a)
- Ddx25 (DEAD box helicase 25)
- Ddx39a (DEAD box helicase 39a)
- Ddx39b (DEAD box helicase 39b)
- Dhx9 (DExH-box helicase 9)
- Eif4a3 (eukaryotic translation initiation factor 4A3)
- Eif4a3l1 (eukaryotic translation initiation factor 4A3 like 1)
- Eif4a3l2 (eukaryotic translation initiation factor 4A3 like 2)
- Eif4e (eukaryotic translation initiation factor 4E)
- Eny2 (ENY2 transcription and export complex 2 subunit)
- Fmr1 (fragile X messenger ribonucleoprotein 1)
- Fxr1 (FMR1 autosomal homolog 1)
- Fxr2 (FMR1 autosomal homolog 2)
- Fyttd1 (forty-two-three domain containing 1)
- Gle1 (GLE1 RNA export mediator)
- Hhex (hematopoietically expressed homeobox)
- Hnrnpa2b1 (heterogeneous nuclear ribonucleoprotein A2/B1)
- Hnrnpa3 (heterogeneous nuclear ribonucleoprotein A3)
- Htt (huntingtin)
- Iws1 (IWS1, SUPT6 interacting protein)
- Khdrbs1 (KH domain containing, RNA binding, signal transduction associated 1)
- Kif5c (kinesin family member 5C)
- Kpnb1 (karyopherin subunit beta 1)
- Magoh (mago homolog, exon junction complex core component)
- Magohb (mago homolog B, exon junction complex core component)
- Mapt (microtubule-associated protein tau)
- Mcm3ap (minichromosome maintenance complex component 3 associated protein)
- Mettl1 (methyltransferase 1, tRNA methylguanosine)
- Mettl14 (methyltransferase 14, N6-adenosine-methyltransferase subunit)
- Mettl3 (methyltransferase 3, N6-adenosine-methyltransferase complex catalytic subunit)
- Mrpl18 (mitochondrial ribosomal protein L18)
- Ncbp1 (nuclear cap binding protein subunit 1)
- Ncbp2 (nuclear cap binding protein subunit 2)
- Ncbp3 (nuclear cap binding subunit 3)
- Nrde2 (nrde-2 necessary for RNA interference, domain containing)
- Nsun2 (NOL1/NOP2/Sun domain family member 2)
- Nup107 (nucleoporin 107)
- Nup133 (nucleoporin 133)
- Nup153 (nucleoporin 153)
- Nup155 (nucleoporin 155)
- Nup160 (nucleoporin 160)
- Nup188 (nucleoporin 188)
- Nup214 (nucleoporin 214)
- Nup62 (nucleoporin 62)
- Nup62cl (nucleoporin 62 C-terminal like)
- Nup85 (nucleoporin 85)
- Nup88 (nucleoporin 88)
- Nup93 (nucleoporin 93)
- Nup98 (nucleoporin 98)
- Nxf1 (nuclear RNA export factor 1)
- Nxf2 (nuclear RNA export factor 2)
- Nxf3 (nuclear RNA export factor 3)
- Nxf7 (nuclear RNA export factor 7)
- Nxt1 (NTF2-related export protein 1)
- Nxt2 (nuclear transport factor 2-like export factor 2)
- Pabpn1 (poly(A) binding protein, nuclear 1)
- Pcid2 (PCI domain containing 2)
- Peg10 (paternally expressed 10)
- Phax (phosphorylated adaptor for RNA export)
- Pnpt1 (polyribonucleotide nucleotidyltransferase 1)
- Poldip3 (polymerase (DNA-directed), delta interacting protein 3)
- Pom121 (nuclear pore membrane protein 121)
- Pom121l2 (POM121 transmembrane nucleoporin like 2)
- Qki (quaking, KH domain containing RNA binding)
- Rae1 (ribonucleic acid export 1)
- Ran (RAN, member RAS oncogene family)
- Ranbp2 (RAN binding protein 2)
- Rasl2-9 (RAS-like, family 2, locus 9)
- Rbm15b (RNA binding motif protein 15B)
- Rbm33 (RNA binding motif protein 33)
- Rbm8a (RNA binding motif protein 8a)
- Rftn1 (raftlin lipid raft linker 1)
- Rftn2 (raftlin family member 2)
- Sarnp (SAP domain containing ribonucleoprotein)
- Sem1 (SEM1, 26S proteasome complex subunit)
- Setd2 (SET domain containing 2)
- Sidt1 (SID1 transmembrane family, member 1)
- Sidt2 (SID1 transmembrane family, member 2)
- Slbp (stem-loop binding protein)
- Snupn (snurportin 1)
- Srsf3 (serine and arginine-rich splicing factor 3)
- Ssb (small RNA binding exonuclease protection factor La)
- Terf1 (telomeric repeat binding factor 1)
- Tgfbr2 (transforming growth factor, beta receptor II)
- Thoc1 (THO complex 1)
- Thoc2 (THO complex 2)
- Thoc2l (THO complex subunit 2-like)
- Thoc3 (THO complex 3)
- Thoc5 (THO complex 5)
- Thoc6 (THO complex 6)
- Thoc7 (THO complex 7)
- Tomm20 (translocase of outer mitochondrial membrane 20)
- Tomm20l (translocase of outer mitochondrial membrane 20-like)
- Tpr (translocated promoter region, nuclear basket protein)
- Tst (thiosulfate sulfurtransferase, mitochondrial)
- Wnk1 (WNK lysine deficient protein kinase 1)
- Xpo1 (exportin 1)
- Xpo5 (exportin 5)
- Xpot (exportin, tRNA (nuclear export receptor for tRNAs))
- Ybx1 (Y box protein 1)
- Ythdc1 (YTH domain containing 1)
- Zc3h11a (zinc finger CCCH type containing 11A)
- Zfp36 (zinc finger protein 36)
- Zfp36l1 (zinc finger protein 36, C3H type-like 1)

Exact source: GO:0051236
